Organism: Homo sapiens
Source: Harmonizome dataset HMDB Metabolites of Enzymes
Set type: metabolite
Association: protein-metabolite associations by manual literature curation
Measurement: association by literature curation

Genes (77):
ABCB4, APOA5, ARFGAP1, ATP10A, ATP10B, ATP10D, ATP11A, ATP11B, ATP11C, ATP8A1, ATP8A2, ATP8B1, ATP8B2, ATP8B3, ATP8B4, ATP9A, BDH1, CEPT1, CHKA, CHPT1, CLC, LCAT, LPCAT1, LPCAT2, LPCAT3,
LRAT, LYPLA1, LYPLA2, MOGAT2, PCTP, PCYT1A, PCYT1B, PEBP1, PEBP4, PEMT, PITPNA, PITPNB, PITPNM1, PITPNM2, PITPNM3, PLA2G10, PLA2G12A, PLA2G12B, PLA2G15, PLA2G1B, PLA2G2A, PLA2G2C, PLA2G2D, PLA2G2E, PLA2G2F,
PLA2G3, PLA2G4A, PLA2G4B, PLA2G4C, PLA2G4D, PLA2G4E, PLA2G4F, PLA2G5, PLA2G6, PLB1, PLCD3, PLD1, PLD2, PLD3, PLD4, PLD6, PLSCR1, PLSCR2, PLSCR3, PLSCR4, PLSCR5, PLTP, PNPLA6, PTDSS1, SCGB1A1,
SGMS1, SGMS2

Gene set: PC(18:2(9Z,12Z)/14:1(9Z))
Link: http://www.hmdb.ca/metabolites/HMDB08131
